threonine synthase activity
Saccharomyces cerevisiae S288C, Gene Ontology annotations

Catalysis of the reaction: O-phospho-L-homoserine + H2O = L-threonine + phosphate.

Identifier: GO:0004795
Parent terms: is a carbon-oxygen lyase activity, acting on phosphates
Aspect: molecular function
Evidence codes: IBA biological aspect of ancestor; IEA electronic annotation; IMP mutant phenotype; RCA reviewed computational analysis

Genes annotated directly (1):
- THR4 (threonine synthase THR4): enables, IMP PMID:8082795; IEA; IBA; RCA (part of L-threonine biosynthetic process; occurs in cytosol; has input water; has input O-phosphonato-L-homoserine(2-); has output hydrogenphosphate); 2 more
